Organism: Drosophila melanogaster
Source: Alliance of Genome Resources curated wild-type expression

Genes expressed here (1):
- ey (eyeless): (adult stage, in situ reporter) PMID:18395827; (adult stage, in situ reporter)

Structure: alpha'/beta' middle Kenyon cell
A subtype of the mushroom body alpha'/beta' neurons that has dendrites in the main calyx and projects an axon to the middle layer of each of the alpha' and beta' lobes (Tanaka et al., 2008; Aso et al., 2014). In the beta' lobe slice 2, their axons are located in the area between the bifurcating axons of the alpha'/beta' anterior-posterior Kenyon cells (Aso et al., 2014). In the alpha' lobe, their axons are medial to those of the alpha'/beta' anterior-posterior Kenyon cells (Aso et al., 2014). There are around 120 of these neurons in each hemisphere (Li et al., 2020).
Identifier: FBbt:00100253
Synonyms: alpha'/beta' m KC; alpha'/beta' m Kenyon cell; alpha'/beta' middle KC; alpha'/beta' middle neuron; alpha'/beta'm; alpha'/beta'm neuron
Parent terms: is a Kenyon cell of main calyx; is a adult alpha'/beta' Kenyon cell
